Organism: Rattus norvegicus
Source: Rat Genome Database, Mammalian Phenotype annotations

Genes whose perturbation gives this phenotype (1):
- Prkg2 (protein kinase cGMP-dependent 2): PMID:15466490

Phenotype: abnormal bone healing
defects in the restoration of integrity to bone after trauma
Identifier: MP:0002999
Parent terms: is a abnormal skeleton physiology; is a abnormal wound healing
